Gene list: reproductive structure development (GO:0048608)
Species: Drosophila melanogaster
Database: FlyEnrichr library GO Biological Process GeneRIF
Set type: genes linked to the term through PubMed papers that mention both

Genes (16):
Abl, AdamTS-A, alphaTub84B, aop, brat, Cp36, Dad, Dis3l2, dpp, ena, eve, nanos, pum, Rac1, Tailor, Ubx
